Organism: Homo sapiens
Source: Harmonizome dataset GO Biological Process Annotations 2023
Set type: biological process
Association: gene-biological process associations from curated gene annotations
Measurement: association by literature curation

Genes (12):
- F2R (coagulation factor II thrombin receptor)
- THBS1 (thrombospondin 1)
- EMILIN1 (elastin microfibril interfacer 1)
- SERPINE1 (serpin family E member 1)
- APOH (apolipoprotein H)
- EMILIN2 (elastin microfibril interfacer 2)
- ENPP4 (ectonucleotide pyrophosphatase/phosphodiesterase 4)
- F12 (coagulation factor XII)
- HPSE (heparanase)
- DMTN (dematin actin binding protein)
- ST3GAL4 (ST3 beta-galactoside alpha-2,3-sialyltransferase 4)
- F2 (coagulation factor II, thrombin)

Gene list: positive regulation of hemostasis
Any process that activates or increases the frequency, rate or extent of hemostasis. (Gene Ontology, GO_1900048)
Link: http://amigo.geneontology.org/amigo/term/GO_1900048
